# Ear pain

Organism: Homo sapiens
Source: Human Phenotype Ontology gene annotations

Pain in the ear can be a consequence of otologic disease (primary or otogenic otalgia), or can arise from pathologic processes and structures other than the ear (secondary or referred otalgia).

Genes with this phenotype in their diseases (15):
- AKT1 (AKT serine/threonine kinase 1): Meningioma (ORPHA:2495, very rare)
- BAP1 (BRCA1 associated deubiquitinase 1): Meningioma (ORPHA:2495, very rare)
- KRT16 (keratin 16): Pachyonychia congenita (ORPHA:2309, occasional)
- KRT17 (keratin 17): Pachyonychia congenita (ORPHA:2309, occasional)
- KRT6A (keratin 6A): Pachyonychia congenita (ORPHA:2309, occasional)
- KRT6B (keratin 6B): Pachyonychia congenita (ORPHA:2309, occasional)
- NF2 (NF2, moesin-ezrin-radixin like (MERLIN) tumor suppressor): Meningioma (ORPHA:2495, very rare)
- PDGFB (platelet derived growth factor subunit B): Meningioma (ORPHA:2495, very rare)
- PIK3CA (phosphatidylinositol-4,5-bisphosphate 3-kinase catalytic subunit alpha): Meningioma (ORPHA:2495, very rare)
- SMARCB1 (SWI/SNF related BAF chromatin remodeling complex subunit B1): Meningioma (ORPHA:2495, very rare)
- SMARCE1 (SWI/SNF related BAF chromatin remodeling complex subunit E1): Meningioma (ORPHA:2495, very rare)
- SMO (smoothened, frizzled class receptor): Meningioma (ORPHA:2495, very rare)
- SUFU (SUFU negative regulator of hedgehog signaling): Meningioma (ORPHA:2495, very rare)
- TERT (telomerase reverse transcriptase): Meningioma (ORPHA:2495, very rare)
- TRAF7 (TNF receptor associated factor 7): Meningioma (ORPHA:2495, very rare)

Identifier: HP:0030766
Synonyms: Otalgia; Pain in the ear
Parent terms: is a Abnormal ear physiology; is a Pain in head and neck region
